GO term: histone H3K9cr reader activity
Species: Macaca mulatta
Database: Gene Ontology annotations
Description: A histone reader that recognizes a histone H3 crotonylated at lysine 9.
Identifier: GO:0140019
Parent terms: is a histone H3 reader activity
Aspect: molecular function
Evidence codes: IEA electronic annotation

Genes annotated directly (1):
- BRD3 (bromodomain containing 3): enables, IEA
